GO0044212 transcription regulatory region dna binding
Mus musculus, miEAA, miRWalk GO mature

microRNAs (77):
mmu-miR-296-5p, mmu-mir-483, mmu-miR-211-5p, mmu-miR-297a-5p, mmu-miR-425-5p, mmu-miR-362-5p, mmu-miR-218-5p, mmu-miR-20a-5p, mmu-miR-200a-3p, mmu-miR-30e-5p, mmu-miR-181a-5p, mmu-miR-34a-5p, mmu-miR-18a-5p, mmu-miR-29b-3p, mmu-miR-340-5p, mmu-miR-203-3p, mmu-miR-324-3p, mmu-miR-141-3p, mmu-mir-137, mmu-miR-483-3p, mmu-miR-34b-5p, mmu-miR-29c-3p, mmu-miR-26b-5p, mmu-miR-126a-3p, mmu-miR-217-5p,
mmu-miR-210-3p, mmu-miR-106a-5p, mmu-miR-709, mmu-miR-133a-3p, mmu-miR-27a-3p, mmu-miR-17-5p, mmu-miR-26a-5p, mmu-miR-470-5p, mmu-miR-298-5p, mmu-miR-223-3p, mmu-miR-1a-3p, mmu-miR-30c-5p, mmu-miR-126a-5p, mmu-miR-16-5p, mmu-miR-190a-5p, mmu-miR-9-5p, mmu-miR-135a-5p, mmu-miR-301b-3p, mmu-miR-7b-5p, mmu-miR-140-5p, mmu-miR-92a-3p, mmu-miR-351-5p, mmu-miR-204-5p, mmu-miR-219a-5p, mmu-let-7b-5p,
mmu-miR-19b-3p, mmu-miR-27b-3p, mmu-miR-155-5p, mmu-miR-23b-3p, mmu-miR-124-3p, mmu-miR-136-5p, mmu-miR-15a-5p, mmu-miR-125b-5p, mmu-miR-106b-5p, mmu-miR-29a-3p, mmu-miR-7578, mmu-miR-2861, mmu-miR-145a-5p, mmu-miR-34c-5p, mmu-miR-205-5p, mmu-miR-363-3p, mmu-miR-134-5p, mmu-miR-503-5p, mmu-miR-541-5p, mmu-miR-149-5p, mmu-miR-122-5p, mmu-miR-23a-3p, mmu-miR-375-3p, mmu-miR-93-5p, mmu-miR-24-3p,
mmu-miR-338-3p, mmu-miR-449a-5p
